Neural Tube Defects
Homo sapiens, DisGeNET, curated associations

UMLS: C0027794
Class: Congenital Abnormality

Associated genes (30):
- VANGL2 (VANGL planar cell polarity protein 2): score 0.60; CTD, GENOMICS_ENGLAND; 1 papers
- VANGL1 (VANGL planar cell polarity protein 1): score 0.60; CTD, GENOMICS_ENGLAND; 2 papers
- FUZ (fuzzy planar cell polarity protein): score 0.59; CTD, GENOMICS_ENGLAND; 0 papers
- FOLR1 (folate receptor alpha): score 0.40; CTD; 1 papers
- MTHFD1 (methylenetetrahydrofolate dehydrogenase, cyclohydrolase and formyltetrahydrofolate synthetase 1): score 0.40; CTD; 2 papers
- MTHFR (methylenetetrahydrofolate reductase): score 0.40; CTD; 1 papers
- PAX3 (paired box 3): score 0.40; CTD; 3 papers
- GRHL3 (grainyhead like transcription factor 3): score 0.37; CTD; 1 papers
- BHMT (betaine--homocysteine S-methyltransferase): score 0.34; CTD; 1 papers
- FOLR2 (folate receptor beta): score 0.34; CTD; 1 papers
- ZIC2 (Zic family zinc finger 2): score 0.34; CTD; 1 papers
- CECR2 (CECR2 histone acetyl-lysine reader): score 0.34; CTD; 1 papers
- PTK7 (protein tyrosine kinase 7 (inactive)): score 0.33; GENOMICS_ENGLAND; 0 papers
- SHROOM3 (shroom family member 3): score 0.33; GENOMICS_ENGLAND; 1 papers
- ZIC5 (Zic family zinc finger 5): score 0.32; CTD; 1 papers
- NAT2 (N-acetyltransferase 2): score 0.31; CTD; 1 papers
- CSF2 (colony stimulating factor 2): score 0.31; CTD; 1 papers
- CYP1A2 (cytochrome P450 family 1 subfamily A member 2): score 0.31; CTD; 1 papers
- GLI3 (GLI family zinc finger 3): score 0.31; CTD; 1 papers
- CCL2 (C-C motif chemokine ligand 2): score 0.31; CTD; 0 papers
- TBXT (T-box transcription factor T): score 0.31; CTD; 0 papers
- SPINT2 (serine peptidase inhibitor, Kunitz type 2): score 0.31; CTD; 1 papers
- IFNG (interferon gamma): score 0.30; CTD; 1 papers
- INS (insulin): score 0.30; CTD; 1 papers
- NPY1R (neuropeptide Y receptor Y1): score 0.30; CTD; 1 papers
- PRSS8 (serine protease 8): score 0.30; CTD; 1 papers
- PYY (peptide YY): score 0.30; CTD; 1 papers
- RRM1 (ribonucleotide reductase catalytic subunit M1): score 0.30; CTD; 1 papers
- SKI (SKI proto-oncogene): score 0.30; CTD; 1 papers
- GHRL (ghrelin and obestatin prepropeptide): score 0.30; CTD; 1 papers
